positive regulation of vitamin D biosynthetic process
Mus musculus, Gene Ontology annotations

Any process that increases the rate, frequency or extent of a vitamin D biosynthetic process. Vitamin D biosynthesis is the chemical reactions and pathways resulting in the formation of vitamin D, any of a group of related, fat-soluble compounds that are derived from delta-5,7 steroids and play a central role in calcium metabolism. Specific forms of vitamin D include calciferol (ergocalciferol; vitamin D2) and cholecalciferol (calciol; vitamin D3).

Identifier: GO:0060557
Parent terms: is a positive regulation of steroid biosynthetic process; is a positive regulation of vitamin metabolic process; is a regulation of vitamin D biosynthetic process
Regulates: positively regulates vitamin D biosynthetic process
Aspect: biological process
Evidence codes: IEA electronic annotation; ISO sequence orthology

Genes annotated directly (2):
- Tnf (tumor necrosis factor): involved in, IEA; ISO
- Ifng (interferon gamma): involved in, ISO
